Organism: Mus musculus
Source: miEAA, miRTarBase mature

microRNAs (2):
- mmu-miR-758-3p
- mmu-miR-181a-5p

microRNA set: Rpap2
